SET and MYND domain-containing protein 2 (SMYD2)
Therapeutic Target Database, preclinical target

Gene: SMYD2
Synonyms: Nlysine methyltransferase SMYD2; N-lysine methyltransferase SMYD2; Lysine Nmethyltransferase 3C; Lysine N-methyltransferase 3C; KMT3C; Histone methyltransferase SMYD2; HSKMB; HSKM-B
Class: Methyltransferase
EC number: EC 2.1.1.-
Function: Specifically methylates histone H3 'Lys-4' (H3K4me) and dimethylates histone H3 'Lys-36' (H3K36me2). Shows even higher methyltransferase activity on p53/TP53. Monomethylates 'Lys-370' of p53/TP53, leading to decreased DNA-binding activity and subsequent transcriptional regulation activity of p53/TP53. Monomethylates RB1 at 'Lys-860'. Protein-lysine N-methyltransferase that methylates both histones and non-histone proteins, including p53/TP53 and RB1.

Drugs by highest clinical status
Preclinical: AZ505 (inhibitor); LLY-507 (inhibitor); EPZ032597; EPZ033294; A-893; BAY 598
